DISC1
Homo sapiens, miEAA, NPInter mature

microRNAs (112):
hsa-miR-548o-3p, hsa-miR-548h-5p, hsa-miR-29b-1-5p, hsa-miR-518c-3p, hsa-miR-374a-3p, hsa-miR-7-1-3p, hsa-miR-3182, hsa-miR-4307, hsa-miR-200b-3p, hsa-miR-3121-3p, hsa-miR-323b-3p, hsa-miR-514b-3p, hsa-miR-891b, hsa-miR-610, hsa-miR-3130-3p, hsa-miR-548c-3p, hsa-miR-125b-2-3p, hsa-miR-219a-2-3p, hsa-miR-559, hsa-miR-616-3p, hsa-miR-4298, hsa-miR-655-3p, hsa-miR-2115-3p, hsa-miR-196a-3p, hsa-miR-505-3p,
hsa-miR-9-3p, hsa-miR-377-3p, hsa-miR-511-5p, hsa-miR-369-3p, hsa-miR-3129-5p, hsa-miR-448, hsa-miR-376a-5p, hsa-miR-582-3p, hsa-miR-936, hsa-miR-1323, hsa-miR-129-1-3p, hsa-miR-549a-3p, hsa-miR-516b-3p, hsa-miR-205-3p, hsa-miR-30d-3p, hsa-miR-154-3p, hsa-miR-532-3p, hsa-miR-635, hsa-miR-30e-3p, hsa-miR-516a-3p, hsa-miR-374b-3p, hsa-miR-556-3p, hsa-miR-199a-3p, hsa-miR-203a-3p, hsa-miR-410-3p,
hsa-miR-892a, hsa-miR-3128, hsa-miR-1912-3p, hsa-miR-7-2-3p, hsa-miR-513c-5p, hsa-miR-668-3p, hsa-miR-875-3p, hsa-miR-609, hsa-miR-548i, hsa-miR-34b-3p, hsa-miR-548a-5p, hsa-miR-548m, hsa-miR-33a-3p, hsa-miR-302f, hsa-miR-370-3p, hsa-miR-146a-3p, hsa-miR-3138, hsa-miR-199b-3p, hsa-miR-3165, hsa-miR-129-2-3p, hsa-miR-34c-3p, hsa-miR-606, hsa-miR-513b-5p, hsa-miR-491-3p, hsa-miR-30a-3p,
hsa-miR-1299, hsa-miR-1302, hsa-miR-607, hsa-miR-93-3p, hsa-miR-483-3p, hsa-miR-524-3p, hsa-miR-1827, hsa-miR-183-3p, hsa-miR-4301, hsa-miR-548j-5p, hsa-miR-499a-3p, hsa-miR-1206, hsa-miR-141-3p, hsa-miR-938, hsa-miR-1305, hsa-miR-373-3p, hsa-miR-361-3p, hsa-miR-450a-5p, hsa-miR-20b-3p, hsa-miR-889-3p, hsa-miR-548b-3p, hsa-miR-138-2-3p, hsa-miR-137-3p, hsa-miR-127-3p, hsa-miR-628-3p,
hsa-miR-34a-3p, hsa-miR-4288, hsa-miR-548w, hsa-miR-182-3p, hsa-miR-1231, hsa-miR-548n, hsa-miR-222-3p, hsa-miR-654-3p, hsa-miR-520d-3p, hsa-miR-619-3p, hsa-miR-548d-3p, hsa-miR-21-3p
